Organism: Danio rerio
Source: FishEnrichr library GO Biological Process 2018
Set type: genes annotated to a Gene Ontology biological process

Genes (13):
- ndufb3 (NADH:ubiquinone oxidoreductase subunit B3)
- ndufs7 (NADH:ubiquinone oxidoreductase core subunit S7)
- si:dkey-118j18
- foxred1 (FAD dependent oxidoreductase domain containing 1)
- ndufaf5 (NADH:ubiquinone oxidoreductase complex assembly factor 5)
- ndufaf6 (NADH:ubiquinone oxidoreductase complex assembly factor 6)
- ndufaf7 (NADH:ubiquinone oxidoreductase complex assembly factor 7)
- ndufs8a (NADH:ubiquinone oxidoreductase core subunit S8a)
- ndufs5 (NADH:ubiquinone oxidoreductase subunit S5)
- nubpl (nucleotide binding protein-like)
- ndufaf3 (NADH:ubiquinone oxidoreductase complex assembly factor)
- ndufaf1 (NADH:ubiquinone oxidoreductase complex assembly factor 1)
- ndufs8b (NADH:ubiquinone oxidoreductase core subunit S8b)

Gene list: mitochondrial respiratory chain complex I biogenesis (GO:0097031)
